Organism: Homo sapiens
Source: ChEA3 tissue library, heart
Content: genes co-expressed with the factor in samples of this tissue

Co-expressed genes (299):
CASZ1, MAN1C1, MYO18A, HCN4, ERBB2, SOBP, EMILIN2, GJA3, IRX4, RCSD1, GATA4, ENTREP1, HAND2, MMP15, UNC5CL, PFKP, HEY2, CYFIP2, CELSR1, ADGRB2, MTSS1, SREBF2, TSPOAP1, NEURL2, OBSL1,
PDGFD, RNF207, PPFIA4, TNNI1, PTH1R, SPEG, ADAM11, RASSF5, GPI, AKAP8L, SPATA25, SORCS1, IRF2BPL, PALM2AKAP2, MICAL3, RTN4RL1, PLEKHA7, CBFA2T2, ATP1A1, LTBP1, SIPA1L2, CACNA1G, EXTL3, DAB2IP, SNTA1,
SMTNL2, CABIN1, CCDC8, ATP1B1, SMYD1, KIF26B, CREM, FOXO6, FBH1, UNC45B, BCAM, NKX2-5, LPCAT4, COL11A2, TMC6, NFYC, MEIS2, CORO6, BMP7, TMEM94, PRRT4, MADD, MAPK8IP3, KLHDC3, ACP6,
TMEM163, PPP1R14C, MAGEF1, FGF18, TRAPPC9, HDAC5, PPP1R13B, LBH, SMARCD3, NISCH, ANKRD16, HDAC6, DENND5B, GABBR1, REPIN1, KCNH2, PDE6B, COL18A1, PRDM11, DPF3, MIB2, TNFRSF19, PACS2, RBM24, CLCNKB,
RADIL, SCMH1, APBB1, EPHB3, ZNF467, CACNA1H, XPO4, FXYD6, HID1, RNPC3, DCHS1, ALPK2, HIF3A, ANKZF1, RGS12, NOD1, CAP2, HK1, GRIA4, MASP1, SPSB4, TBX2, ETV1, ZSCAN1, WDR6,
DENND5A, PCDHB15, ALDH4A1, STX16-NPEPL1, PANK4, USP11, BNIP3, KCNH7, ZXDC, TNNT2, PYGB, PYROXD2, MAGED2, ANKRD63, PNMA8A, NFATC2, WNT11, JUP, SORCS3, FAM171A2, MTUS2, AHDC1, SLC29A2, JPH2, BMP5,
NECAB3, GBA2, FAM201B, ADRA2B, CORIN, EGFEM1P, ZSCAN18, MEGF8, PTPRD, ESRRG, KLHDC8B, PI4KA, INPPL1, C1QTNF4, OGDHL, BRAT1, LRRC10, PPP1R3E, TRPC3, FIGN, PRSS45P, MED24, MITF, NDN, RTL6,
HMGCLL1, ARK2C, KCNQ5, TRH, TSC22D2, GTF3C1, ST6GAL1, DNAJC6, ALDOA, MATCAP1, FNTB, EBF4, KIF26A, ALKBH5, MIR1915HG, PRDX2, ASB2, PHF21A, TSPYL4, BCL11A, NTN3, FGF13, SLC20A2, IRX2, SEMA6D,
ANO8, FBXO46, CACNA1C, PTPRU, GATA6, PRSS50, PRRC2A, EZR, HSPB7, SOX12, LRRN4, JMJD7-PLA2G4B, UBE2O, PLEKHH3, NYNRIN, CITED4, TBX10, STK39, HEPH, B4GALNT3, SNAP91, TCEA3, TBX20, PRSS42P, PLXNA4,
CBX6, ZNF775, PCDHAC2, ACTC1, ATP1B2, TRMU, GRID1, LRFN1, FANCE, MVB12B, PRRC2B, TSHZ2, TPCN2, PKP2, SUGP2, TRIM24, SAMD10, LAMA5, BEX4, PLAAT1, CENPVL3, GALT, ZNRF3, IGFALS, VCAM1,
CADM4, NAP1L3, RBBP7, CCDC141, TMOD1, ZCCHC24, DSP, EFNB3, CACNB2, FAM162A, GOLGA8A, KCTD12, PLD3, CAMK2A, ARHGEF9, DHX30, IGSF3, RHOT2, CAB39L, H1-0, CASP9, ATP11A, PCDHGB6, ASPNAT, IRX2-DT,
GREP1, LAMB2, RAI1, ARHGAP31, ATG16L2, DEAF1, TAB1, REEP6, PCDHB14, PHF2, PHKA2, CNTN5, HIP1, ADAMTS19, TPI1, KLHL22, NKX2-6, MYL4, TMEM245, MPP2, DNAJC5G, PCIF1, ZFP36L1, CLK3

Transcription factor: PRDM16 (PR/SET domain 16)
